Organism: Schizosaccharomyces pombe
Source: Gene Ontology annotations
Aspect: molecular function
Evidence codes: IBA biological aspect of ancestor; IDA direct assay

Genes annotated directly (3):
- png1 (chromatin modification-related protein): enables, IBA
- png2 (chromatin modification family protein Png2): enables, IBA
- sgf29 (SAGA complex subunit Sgf29): enables, IDA PMID:26401015

GO term: histone H3K4me3 reader activity
A histone reader that recognizes a histone H3 trimethylated at lysine 4.
Identifier: GO:0140002
Parent terms: is a histone H3 reader activity
